GO0045822 negative regulation of heart contraction
Homo sapiens, miEAA, miRWalk GO mature

microRNAs (37):
hsa-let-7a-5p hsa-let-7b-5p hsa-let-7c-5p hsa-let-7f-5p hsa-miR-100-5p hsa-miR-10a-5p hsa-miR-122-5p hsa-miR-1226-3p hsa-miR-135a-5p hsa-miR-142-3p hsa-miR-15b-5p hsa-miR-16-5p hsa-miR-17-3p hsa-miR-181c-5p hsa-miR-18a-5p hsa-miR-193b-3p hsa-miR-195-5p hsa-miR-196a-5p hsa-miR-197-3p hsa-miR-221-3p hsa-miR-23b-3p hsa-miR-24-2-5p hsa-miR-26a-5p hsa-miR-26b-5p hsa-miR-30a-5p
hsa-miR-30d-5p hsa-miR-31-5p hsa-miR-320a-3p hsa-miR-335-5p hsa-miR-340-5p hsa-miR-375-3p hsa-miR-484 hsa-miR-505-3p hsa-miR-671-5p hsa-miR-92a-3p hsa-miR-93-3p hsa-miR-99a-5p
